microRNA set: GO0005652 nuclear lamina
Species: Homo sapiens
Database: miEAA, miRWalk GO mature

microRNAs (23):
hsa-let-7a-5p, hsa-let-7e-5p, hsa-miR-122-5p, hsa-miR-124-3p, hsa-miR-16-5p, hsa-miR-18a-3p, hsa-miR-18a-5p, hsa-miR-192-5p, hsa-miR-193b-3p, hsa-miR-215-5p, hsa-miR-24-3p, hsa-miR-27a-3p, hsa-miR-296-3p, hsa-miR-30a-5p, hsa-miR-340-5p, hsa-miR-423-3p, hsa-miR-423-5p, hsa-miR-615-3p, hsa-miR-877-3p, hsa-miR-9-5p, hsa-miR-92a-3p, hsa-miR-935, hsa-miR-98-5p
